GO term: 6-phosphofructokinase activity
Species: Saccharomyces cerevisiae S288C
Database: Gene Ontology annotations
Description: Catalysis of the reaction: ATP + D-fructose-6-phosphate = ADP + D-fructose 1,6-bisphosphate.
Identifier: GO:0003872
Synonyms: 6-phosphofructokinase reduction
Parent terms: is a phosphofructokinase activity
Aspect: molecular function
Evidence codes: IDA direct assay; IEA electronic annotation; IGI genetic interaction; IMP mutant phenotype; RCA reviewed computational analysis

Genes annotated directly (2):
- PFK1 (6-phosphofructokinase subunit alpha): contributes to, IGI with PFK2 PMID:3007939; IMP PMID:3007939 | enables, IEA
- PFK2 (6-phosphofructokinase subunit beta): contributes to, IGI with PFK1 PMID:3007939; IMP PMID:3007939 | enables, IEA

Complexes and other annotated entities (1):
- 6-phosphofructokinase complex: enables, IDA PMID:6219673; RCA (part of bifid shunt; occurs in cytosol; has input ATP(4-); has input beta-D-fructofuranose 6-phosphate(2-); has output hydron); RCA (part of glycolytic process through glucose-6-phosphate; occurs in cytosol; has input ATP(4-); has input beta-D-fructofuranose 6-phosphate(2-); has output hydron)
